# potassium ion-transporting ATPase complex (GO:0031004)

Organism: Homo sapiens
Source: miEAA, GO Annotations indirect mature

microRNAs (35):
hsa-miR-17-5p, hsa-miR-106b-5p, hsa-miR-512-3p, hsa-miR-520a-3p, hsa-miR-4668-5p, hsa-miR-514a-3p, hsa-miR-302c-3p, hsa-miR-890, hsa-miR-20b-5p, hsa-miR-93-5p, hsa-miR-136-5p, hsa-miR-520b-3p, hsa-miR-5003-3p, hsa-miR-520c-3p, hsa-miR-302a-3p, hsa-miR-142-3p, hsa-miR-335-5p, hsa-miR-556-3p, hsa-miR-526b-3p, hsa-miR-302b-3p, hsa-miR-3133, hsa-miR-302e, hsa-miR-519d-3p, hsa-miR-372-3p, hsa-miR-6124,
hsa-miR-520e-3p, hsa-miR-3148, hsa-miR-373-3p, hsa-miR-302d-3p, hsa-miR-106a-5p, hsa-miR-20a-5p, hsa-miR-3978, hsa-miR-520d-3p, hsa-miR-4511, hsa-miR-514b-3p
